Organism: Homo sapiens
Source: Enrichr library Rummagene signatures
Set type: gene sets mined from supplementary tables of open-access papers
Resource: https://rummagene.com/

Labelled down (91):
- BUD23 (BUD23 rRNA methyltransferase and ribosome maturation factor)
- GTF2IRD1 (GTF2I repeat domain containing 1)
- HMGA1 (high mobility group AT-hook 1)
- HNRNPAB (heterogeneous nuclear ribonucleoprotein A/B)
- HNRNPUL1 (heterogeneous nuclear ribonucleoprotein U like 1)
- HSBP1 (heat shock factor binding protein 1)
- IGF2 (insulin like growth factor 2)
- JUN (Jun proto-oncogene, AP-1 transcription factor subunit)
- KCNH1 (potassium voltage-gated channel subfamily H member 1)
- KHSRP (KH-type splicing regulatory protein)
- MAP3K5 (mitogen-activated protein kinase kinase kinase 5)
- MCM3 (minichromosome maintenance complex component 3)
- MECP2 (methyl-CpG binding protein 2)
- MED1 (mediator complex subunit 1)
- MNT (MAX network transcriptional repressor)
- MSX2 (msh homeobox 2)
- MYBBP1A (MYB binding protein 1a)
- NCOA4 (nuclear receptor coactivator 4)
- NEUROD1 (neuronal differentiation 1)
- NFE2L2 (NFE2 like bZIP transcription factor 2)
- NFKB2 (nuclear factor kappa B subunit 2)
- NFKBIB (NFKB inhibitor beta)
- NFKBIL1 (NFKB inhibitor like 1)
- NR1H2 (nuclear receptor subfamily 1 group H member 2)
- NR1H4 (nuclear receptor subfamily 1 group H member 4)
- NR5A2 (nuclear receptor subfamily 5 group A member 2)
- NSG2 (neuronal vesicle trafficking associated 2)
- NUCLEOLIN (nucleolin multifunctional protein)
- PAWR (pro-apoptotic WT1 regulator)
- PBX1 (PBX homeobox 1)
- PIH1D1 (PIH1 domain containing 1)
- PIM1 (Pim-1 proto-oncogene, serine/threonine kinase)
- PINK1 (PTEN induced kinase 1)
- PLA2G10 (phospholipase A2 group X)
- PLCB4 (phospholipase C beta 4)
- POLD4 (DNA polymerase delta 4, accessory subunit)
- POLR2H (RNA polymerase II, I and III subunit H)
- PRDM16 (PR/SET domain 16)
- PRRX1 (paired related homeobox 1)
- PSMB10 (proteasome 20S subunit beta 10)
- PSMD3 (proteasome 26S subunit, non-ATPase 3)
- RALA (RAS like proto-oncogene A)
- RBM14 (RNA binding motif protein 14)
- RBM14-RBM4 (RBM14-RBM4 readthrough)
- REL (REL proto-oncogene, NF-kB subunit)
- RELA (RELA proto-oncogene, NF-kB subunit)
- RTF1 (RTF1 homolog, Paf1/RNA polymerase II complex component)
- RUVBL2 (RuvB like AAA ATPase 2)
- SAFB (scaffold attachment factor B)
- SELENOT (selenoprotein T)
- SEPHS2 (selenophosphate synthetase 2)
- SETD7 (SET domain containing 7, histone lysine methyltransferase)
- SIX2 (SIX homeobox 2)
- SLC4A2 (solute carrier family 4 member 2)
- SLC9A1 (solute carrier family 9 member A1)
- SMAD1 (SMAD family member 1)
- SMAD6 (SMAD family member 6)
- SMARCB1 (SWI/SNF related BAF chromatin remodeling complex subunit B1)
- SMARCC1 (SWI/SNF related BAF chromatin remodeling complex subunit C1)
- SMO (smoothened, frizzled class receptor)
- SNCA (synuclein alpha)
- SNX6 (sorting nexin 6)
- SRCAP (Snf2 related CREBBP activator protein)
- SREBF2 (sterol regulatory element binding transcription factor 2)
- SYNPO (synaptopodin)
- TADA3 (transcriptional adaptor 3)
- TAPBP (TAP binding protein)
- TBL1X (transducin beta like 1 X-linked)
- TBL1Y (transducin beta like 1 Y-linked)
- TCF3 (transcription factor 3)
- TCIRG1 (T cell immune regulator 1, ATPase H+ transporting V0 subunit a3)
- TGIF1 (TGFB induced factor homeobox 1)
- TGIF2 (TGFB induced factor homeobox 2)
- TICAM1 (TIR domain containing adaptor molecule 1)
- TNIP1 (TNFAIP3 interacting protein 1)
- TP53INP2 (tumor protein p53 inducible nuclear protein 2)
- TRAF7 (TNF receptor associated factor 7)
- TRIM25 (tripartite motif containing 25)
- TRIM26 (tripartite motif containing 26)
- TRPV4 (transient receptor potential cation channel subfamily V member 4)
- TTLL3 (tubulin tyrosine ligase like 3)
- USP11 (ubiquitin specific peptidase 11)
- WDR5 (WD repeat domain 5)
- XRCC6 (X-ray repair cross complementing 6)
- YAP1 (Yes1 associated transcriptional regulator)
- YTHDF2 (YTH N6-methyladenosine RNA binding protein F2)
- YWHAQ (tyrosine 3-monooxygenase/tryptophan 5-monooxygenase activation protein theta)
- ZC3H12A (zinc finger CCCH-type containing 12A)
- ZMIZ2 (zinc finger MIZ-type containing 2)
- ZNF219 (zinc finger protein 219)
- ZNF710 (zinc finger protein 710)

Gene list: PMC6547541-13059 2019 1713 MOESM2 ESM.xlsx-Betw DN-Unnamed 50
Study: PMC6547541
